Organism: Homo sapiens
Source: Harmonizome dataset DisGeNET Gene-Disease Associations
Set type: disease
Association: gene-disease associations curated from genetic association studies
Measurement: genetic association by data aggregation from genome-wide association and other genetic association studies

Genes (14):
- CLCN5 (Cl-/H+ antiporter 5)
- NDUFAF6 (NADH:ubiquinone oxidoreductase complex assembly factor 6)
- OCRL (OCRL inositol polyphosphate-5-phosphatase)
- SLC2A2 (solute carrier family 2 member 2)
- CTNS (cystinosin, lysosomal cystine transporter)
- ABCC2 (ATP binding cassette subfamily C member 2)
- EHHADH (enoyl-CoA hydratase and 3-hydroxyacyl CoA dehydrogenase)
- GPX3 (glutathione peroxidase 3)
- ABCC4 (ATP binding cassette subfamily C member 4 (PEL blood group))
- LRP2 (LDL receptor related protein 2)
- BCS1L (BCS1 ubiquinol-cytochrome c reductase complex chaperone)
- HNF4A (hepatocyte nuclear factor 4 alpha)
- XPR1 (xenotropic and polytropic retrovirus receptor 1)
- SLC34A1 (solute carrier family 34 member 1)

Set: De Toni-Debre-Fanconi Syndrome
Link: https://www.disgenet.org/browser/0/1/0/C1857395
